Organism: Homo sapiens
Source: Harmonizome dataset HumanCyc Pathways
Set type: pathway
Association: protein-pathway associations from curated pathways
Measurement: association by literature curation

Genes (8):
- NME5 (NME/NM23 family member 5)
- NME1 (NME/NM23 nucleoside diphosphate kinase 1)
- CMPK1 (cytidine/uridine monophosphate kinase 1)
- NME6 (NME/NM23 nucleoside diphosphate kinase 6)
- CMPK2 (cytidine/uridine monophosphate kinase 2)
- NME3 (NME/NM23 nucleoside diphosphate kinase 3)
- NME7 (NME/NM23 family member 7)
- NME4 (NME/NM23 nucleoside diphosphate kinase 4)

Gene set: CMP phosphorylation
The process of introducing a phosphate group into CMP, cytidine monophosphate, to produce CDP. Addition of two phosphate groups produces CTP. (Gene Ontology, GO_0061566)
Link: http://humancyc.org/HUMAN/NEW-IMAGE?type=PATHWAY&object=PWY-7205
